multiple intestinal atresia
Xenopus laevis, Alliance of Genome Resources disease annotations

An intestinal disease characterized by the presence of numerous atresic segments in the small and large intestines that has material basis in homozygous or compound heterozygous mutation in the TTC7A gene on chromosome 2p21.

Identifier: DOID:14671
Synonyms: familial intestinal polyatresia syndrome; FIPA; gastrointestinal defects and immunodeficiency syndrome 1; GIDID1; MINAT; multiple gastrointestinal atresias
Parent terms: is a autosomal recessive disease; is a intestinal atresia; is a Gastrointestinal defects and immunodeficiency syndrome
Evidence codes: IEA electronic annotation

Associated genes (2):
- ttc7a.L (tetratricopeptide repeat domain 7A L homeolog): implicated via orthology, IEA based on TTC7A (Hsa)
- ttc7a.S (tetratricopeptide repeat domain 7A S homeolog): implicated via orthology, IEA based on TTC7A (Hsa)
